GO term: cytochrome complex assembly
Species: Arabidopsis thaliana
Database: Gene Ontology annotations
Description: The aggregation, arrangement and bonding together of a cytochrome complex. A cytochrome complex is a protein complex in which at least one of the proteins is a cytochrome, i.e. a heme-containing protein involved in catalysis of redox reactions.
Identifier: GO:0017004
Parent terms: is a protein-containing complex assembly
Child terms with annotated genes: respiratory chain complex IV assembly (11); cytochrome b6f complex assembly (8); respiratory chain complex III assembly (4)
Aspect: biological process
Evidence codes: IEA electronic annotation; IGI genetic interaction; IMP mutant phenotype; TAS traceable author statement

Genes annotated directly (5):
- CCMH (cytochrome c biogenesis protein family): involved in, TAS PMID:18644794; IEA
- ABC1 (ABC transporter 1): acts upstream of or within, IGI with SGD:S000003087 PMID:9852956
- CCMFN2: involved in, TAS PMID:18644794; IEA
- WTF9 (Ubiquitin carboxyl-terminal hydrolase family protein): acts upstream of or within, IMP PMID:22060106
- mtHsc70-1 (mitochondrial heat shock protein 70-1): acts upstream of or within, IMP PMID:31933409

Genes annotated directly: involved in, IEA (14):
- ccmFC (cytochrome c biogenesis FC)
- AT2G07815 (LOW protein: cytochrome C biogenesis ccmF-like protein)
- ccsA (cytochrome c biogenesis protein)
- petN (cytochrome b6/f complex subunit VIII)
- petG (cytochrome b6/f complex subunit V)
- ABCI1 (non-intrinsic ABC protein 10)
- ABCI5 (Cytochrome C assembly protein)
- ccb206
- AT2G07768 (Cytochrome C assembly protein)
- G1 (transmembrane protein G1P-related 1)
- ABCI4 (Cytochrome C assembly protein)
- ccmFN1 (cytochrome c biogenesis FN1)
- AT2G07783 (miscRNA)
- CcdA (cytochrome c biogenesis protein family)

Further genes annotated to more specific terms (22):
- AT1G02410 (cytochrome c oxidase assembly protein CtaG / Cox11 family)
- AT1G52825 (sporulation-specific protein)
- AT1G53030 (Cytochrome C oxidase copper chaperone (COX17))
- AT1G65080 (Membrane insertion protein, OxaA/YidC with tetratricopeptide repeat domain-containing protein)
- AT3G05550 (Hypoxia-responsive family protein)
- AT3G44370 (Membrane insertion protein, OxaA/YidC with tetratricopeptide repeat domain-containing protein)
- AT3G62810 (complex 1 family protein / LVR family protein)
- AT4G14615 (sporulation-specific protein)
- AT4G26055 (uncharacterized protein)
- AT4G31010 (RNA-binding CRS1 / YhbY (CRM) domain-containing protein)
- AT5G57080 (uncharacterized protein)
- CCB1 (cofactor assembly of complex C)
- CCB3 (cofactor assembly, complex C (B6F))
- CCB4 (cofactor assembly of complex C)
- COX17 (cytochrome c oxidase 17)
- DAC (uncharacterized protein)
- EMB1793 (LYR family of Fe/S cluster biogenesis protein)
- HCC1 (electron transport SCO1/SenC family protein)
- HCC2 (Thioredoxin superfamily protein)
- HCF153 (high chlorophyll fluorescence 153)
- HCF164 (Thioredoxin superfamily protein)
- HCF208 (chaperone (DUF2930))
